# semicircular canal morphogenesis (GO:0048752)

Organism: Mus musculus
Source: miEAA, GO Annotations indirect mature

microRNAs (29):
mmu-miR-200b-3p, mmu-miR-3473a, mmu-miR-335-3p, mmu-miR-185-5p, mmu-miR-141-3p, mmu-miR-20a-5p, mmu-miR-200c-3p, mmu-miR-153-3p, mmu-miR-362-3p, mmu-miR-30e-5p, mmu-let-7b-5p, mmu-miR-758-3p, mmu-miR-466f-3p, mmu-miR-31-5p, mmu-miR-182-5p, mmu-miR-466i-3p, mmu-miR-429-3p, mmu-miR-200a-3p, mmu-miR-92a-3p, mmu-miR-329-3p, mmu-miR-17-5p, mmu-miR-324-3p, mmu-miR-882, mmu-miR-363-3p, mmu-miR-1943-5p,
mmu-miR-297a-5p, mmu-miR-340-5p, mmu-miR-137-3p, mmu-miR-181a-5p
